Organism: Homo sapiens
Source: ChEA3 tissue library, muscle
Content: genes co-expressed with the factor in samples of this tissue

Co-expressed genes (300):
AHSP, NPM1P14, ABCB5, PMS2P7, HPGDS, CTD-2554C21.1, AC104389.1, C19orf44, AC003002.4, SFTPA1, SCUBE2, TUBA5P, WRAP53, CTD-3105H18.16, CYB5D2, DBP, LNP1, VSIG8, RFESD, NEK8, AD000671.6, HOXA10-HOXA9, CCDC134, ZIC4, HES7,
H2BC6, GYPB, WBP1, AC003002.6, PMS2P2, UBAP2, CLDND2, MRPL55, SETP5, RP1-169K13.3, CPA5, KLHL35, RP11-54D18.2, ZBED8, SEPTIN7P9, SNHG33, AL358852.1, BOLA1, C19orf81, ATRIP, RTL1, CCAR1, H2BC7, P2RY12, DKC1,
CYP2D7, UST, RBM14-RBM4, RANBP1, RP11-701H24.9, H4C9, C2CD4B, CDPF1, TRO, H2BC15, SUGP1, RBMX, H1-12P, C12orf57, CCDC28A-AS1, NOP58, DLX6, MAGED4, TMEM107, LRRC37A9P, RP5-874C20.8, U91328.2, CTC1, H3C6, ARHGAP11B,
HEMGN, HES1, QRICH1, SPAG6, IP6K2, RPL21, CFAP210, AC008686.1, CEP83, FCGR2A, TMC5, RPS2P45, ZSCAN23, H2BP2, H2BC18, SLU7, DNAI7, CSKMT, DNAJC17, GNL3, AC004980.7, MFSD8, PROCA1, NCF1B, LONRF2P2,
RETN, RP11-589N15.1, RP1-261G23.4, RP11-347H15.2, TRGV10, PCMTD1P7, PRSS57, TMCC1P1, RP11-342F17.2, H4C16, AC006427.2, OR7E148P, EXOC5P1, RP11-511I11.1, MARK3P3, RP5-1132H15.3, VN2R19P, MSGN1, DNAJB5P1, BLTP3A, RP11-259P6.3, EMX2, F9, H2AC12, RP11-1K3.1,
ANKRD34A, CCNB3, HBZ, GSTA9P, METTL14, CTD-2213F21.1, RP11-318A15.7, CR1L, SDR16C5, AC010522.1, NOP56, FRMPD2B, XXBAC-BPG248L24.12, SYCP3, CATIP, TRMT10A, GBP1P1, HPCA, CAPSL, IWS1, POP4, RP11-567M21.3, SEPTIN7P3, SLC16A14, CDC5L,
FDXACB1, RP5-875O13.7, SCAND3, CHST8, RP11-475E11.9, AC004386.4, EIF4A2, H2BC8, SCGN, SMIM21, AGTR2, AC007906.1, ADGRE3, RPL37AP1, CTD-2349B8.1, TMUB2, DDX39B, RPS3P7, POU2F3, CD80, POU3F1, CCNL1, ZNF324B, SOWAHA, FRMD7,
MTERF2, P2RY13, NDUFS7, C9, PAQR5, GCM1, EPHX3, PHOSPHO1, MAGIX, AC018755.18, RP11-729L2.2, RP11-490K7.4, H2AC25, TTC33, CCNK, SMG8, AC083899.1, ING1, USP43, CCDC142, ARHGEF40, GFRAL, FOXD4L1, C8orf44-SGK3, CYP2C8,
ING4, RP11-834C11.7, GYPA, ZNRD2, IL23A, ZNF566, ACTRT3, PANO1, CEP170P1, MAB21L1, TEX22, CCR10, RP11-301M17.1, B9D1, UBTFL11, FAM110B, H3C10, CTD-3092A11.1, ABHD17AP4, YPEL5P3, NUDT4B, NUDT4P2, CHCHD3P3, GSTA7P, SETP7,
HBZP1, RP11-339F13.2, SLC2A7, THAP12P7, RNF126P1, ZC3H11B, RP11-435I10.5, AC015922.5, SDR42E2, RBAK-RBAKDN, ELMO3, TRBV30, UGT1A9, RP11-644F5.15, RP11-613M5.1, HNRNPCL4, CH17-39B16.2, ADGRF3, KRT28, KLLN, RP11-638L3.4, MIA-RAB4B, XXBAC-B33L19.15, KCNMB2, FASTKD4,
RP11-174O3.3, RDH5, KCNJ1, TMEM187, HMGB3P2, LRRC37A3, H2BC21, ALDOB, ZNF696, IFITM5, RP11-382N13.3, AGAP14P, RP11-795H16.2, RP11-400G3.5, RPS3AP33, AC092066.6, TM4SF4, CALR3, TAF10, ZGPAT, RBM43P1, PSG11, CGA, SUMO1P4, GFAP,
TEFM, H4C5, CTD-2006C1.10, SEMA4A, TSGA13, LRP2BP, DAZAP2, PKD2L1, LRRC36, DDX11L16, COX7C, AP001258.5, RP11-540D14.8, SOX1, DNAJB12, RP11-727F15.14, RP11-1305N21.3, RP11-290H9.2, AC255093.1, SLC9B1, RP11-108O10.8, UGT1A10, EEF1E1-BLOC1S5, RP11-744K17.8, CREB3L3

Transcription factor: ZNF628 (zinc finger protein 628)
